Curated Gene Ontology annotations of one organism
Evidence codes: ISS sequence or structural similarity

cytoplasm (cellular component, GO:0005737)
- SRY (Sex-determining region Y protein): located in, ISS

mitochondrial inner membrane (cellular component, GO:0005743)
- MT-CYB (Cytochrome b): located in, ISS

nuclear speck (cellular component, GO:0016607)
- SRY: located in, ISS

nucleus (cellular component, GO:0005634)
- SRY: located in, ISS

Organism: Neophocaena phocaenoides
